signal peptidase complex (GO:0005787)
Homo sapiens, miEAA, GO Annotations indirect mature

microRNAs (134):
hsa-let-7b-5p, hsa-let-7e-5p, hsa-miR-1-3p, hsa-miR-106a-3p, hsa-miR-106a-5p, hsa-miR-106b-5p, hsa-miR-1228-3p, hsa-miR-1234-3p, hsa-miR-1238-5p, hsa-miR-124-3p, hsa-miR-129-5p, hsa-miR-1292-3p, hsa-miR-137-3p, hsa-miR-140-5p, hsa-miR-146a-3p, hsa-miR-155-5p, hsa-miR-16-5p, hsa-miR-17-5p, hsa-miR-192-5p, hsa-miR-1976, hsa-miR-20a-5p, hsa-miR-20b-5p, hsa-miR-215-5p, hsa-miR-224-3p, hsa-miR-25-3p,
hsa-miR-302a-3p, hsa-miR-302b-3p, hsa-miR-302c-3p, hsa-miR-302d-3p, hsa-miR-302e, hsa-miR-30a-5p, hsa-miR-3149, hsa-miR-32-5p, hsa-miR-328-5p, hsa-miR-329-3p, hsa-miR-362-3p, hsa-miR-363-3p, hsa-miR-363-5p, hsa-miR-3658, hsa-miR-367-3p, hsa-miR-3674, hsa-miR-3688-3p, hsa-miR-3689d, hsa-miR-372-3p, hsa-miR-373-3p, hsa-miR-377-5p, hsa-miR-3941, hsa-miR-3978, hsa-miR-4422, hsa-miR-4427,
hsa-miR-4481, hsa-miR-455-3p, hsa-miR-4651, hsa-miR-4694-3p, hsa-miR-4704-5p, hsa-miR-4728-3p, hsa-miR-4732-5p, hsa-miR-4745-5p, hsa-miR-4757-5p, hsa-miR-4758-5p, hsa-miR-4766-5p, hsa-miR-4789-5p, hsa-miR-4794, hsa-miR-484, hsa-miR-490-3p, hsa-miR-5011-5p, hsa-miR-5087, hsa-miR-512-3p, hsa-miR-519d-3p, hsa-miR-520a-3p, hsa-miR-520b-3p, hsa-miR-520c-3p, hsa-miR-520d-3p, hsa-miR-520e-3p, hsa-miR-522-3p,
hsa-miR-526b-3p, hsa-miR-548a-5p, hsa-miR-548ab, hsa-miR-548ad-5p, hsa-miR-548ae-5p, hsa-miR-548ak, hsa-miR-548am-5p, hsa-miR-548ap-5p, hsa-miR-548aq-5p, hsa-miR-548ar-5p, hsa-miR-548as-5p, hsa-miR-548au-5p, hsa-miR-548av-5p, hsa-miR-548ay-5p, hsa-miR-548b-5p, hsa-miR-548bb-5p, hsa-miR-548c-3p, hsa-miR-548c-5p, hsa-miR-548d-5p, hsa-miR-548h-5p, hsa-miR-548i, hsa-miR-548j-5p, hsa-miR-548k, hsa-miR-548l, hsa-miR-548o-5p,
hsa-miR-548w, hsa-miR-548y, hsa-miR-559, hsa-miR-603, hsa-miR-6069, hsa-miR-608, hsa-miR-6086, hsa-miR-615-3p, hsa-miR-637, hsa-miR-6516-5p, hsa-miR-660-3p, hsa-miR-664a-5p, hsa-miR-6744-3p, hsa-miR-6745, hsa-miR-6752-5p, hsa-miR-6765-3p, hsa-miR-6795-5p, hsa-miR-6832-5p, hsa-miR-6842-5p, hsa-miR-6851-5p, hsa-miR-6852-5p, hsa-miR-6880-5p, hsa-miR-6885-5p, hsa-miR-6887-5p, hsa-miR-7107-5p,
hsa-miR-7109-5p, hsa-miR-7110-5p, hsa-miR-7847-3p, hsa-miR-7851-3p, hsa-miR-8054, hsa-miR-8485, hsa-miR-92a-3p, hsa-miR-92b-3p, hsa-miR-93-5p
